Disease: Down Syndrome, Partial Trisomy 21
Species: Homo sapiens
Database: DisGeNET, curated associations
UMLS: C0432416
Class: Disease or Syndrome

Associated genes (19):
- CALCA (calcitonin related polypeptide alpha): score 0.30; CTD; 1 papers
- DCR (Down syndrome chromosome region): score 0.30; CTD; 0 papers
- RCAN1 (regulator of calcineurin 1): score 0.30; CTD; 1 papers
- GATA1 (GATA binding protein 1): score 0.30; CTD; 0 papers
- GSTM2 (glutathione S-transferase mu 2): score 0.30; CTD; 1 papers
- CXCL8 (C-X-C motif chemokine ligand 8): score 0.30; CTD; 1 papers
- MTHFR (methylenetetrahydrofolate reductase): score 0.30; CTD; 4 papers
- NTF3 (neurotrophin 3): score 0.30; CTD; 1 papers
- S100B (S100 calcium binding protein B): score 0.30; CTD; 1 papers
- SLC19A1 (solute carrier family 19 member 1): score 0.30; CTD; 2 papers
- SOD1 (superoxide dismutase 1): score 0.30; CTD; 1 papers
- PRDX2 (peroxiredoxin 2): score 0.30; CTD; 1 papers
- VIP (vasoactive intestinal peptide): score 0.30; CTD; 1 papers
- PRDX6 (peroxiredoxin 6): score 0.30; CTD; 1 papers
- MIRLET7C (microRNA let-7c): score 0.30; CTD; 1 papers
- MIR125B2 (microRNA 125b-2): score 0.30; CTD; 1 papers
- MIR155 (microRNA 155): score 0.30; CTD; 1 papers
- MIR99A (microRNA 99a): score 0.30; CTD; 1 papers
- MIR802 (microRNA 802): score 0.30; CTD; 1 papers
